Compounds and their targets, DGIdb
Organism: Homo sapiens
Each line gives the genes, then the name.

CXCL8 (NCI); MPO (NCI) -> D-ALPHA-TOCOPHEROL ACETATE
CXCL8 (NCI); SLC22A6 (PharmGKB) -> CIDOFOVIR ANHYDROUS
CXCL8 (TTD) -> MDX-018
CXCL8 (inhibitor; ChEMBL) -> HUMAX-IL8
CXCL8 (inhibitor; ChEMBL, TTD) -> ABX-IL8
CXCR1 (agonist; GuideToPharmacology) -> MINI-TYRRS
CXCR1 (agonist; GuideToPharmacology) -> CYTOKINE DOMAIN OF TYROSYL TRNA SYNTHETASE
CXCR1 (agonist; GuideToPharmacology) -> [125I]MINI-TYRRS
CXCR1 (agonist; GuideToPharmacology); CXCR2 (agonist; GuideToPharmacology) -> [125I]CXCL8 (HUMAN)
CXCR1 (inhibitor; ChEMBL); CXCR2 (inhibitor; ChEMBL) -> SX-682
CXCR1 (inhibitor; ChEMBL, GuideToPharmacology, TTD, TdgClinicalTrial); CXCR2 (inhibitor; ChEMBL, DTC, GuideToPharmacology, TTD, TdgClinicalTrial); MADCAM1 (TTD) -> NAVARIXIN
CXCR1 (modulator; ChEMBL); CXCR2 (modulator; ChEMBL) -> LADARIXIN
CXCR1 (modulator; ChEMBL, TTD); CXCR2 (modulator; ChEMBL, GuideToPharmacology, TTD) -> REPARIXIN
CXCR2 (TTD) -> AZD-5122
CXCR2 (TTD) -> SB-265610
CXCR2 (TTD) -> PS-938285
CXCR2 (TTD) -> VIMNERIXIN
CXCR2 (TTD); DRD2 (TTD) -> PD-157695
CXCR2 (TdgClinicalTrial); CXCR1 (TdgClinicalTrial) -> CANOCTAKIN
CXCR2 (agonist; GuideToPharmacology) -> CXCL2
CXCR2 (agonist; GuideToPharmacology) -> CXCL7
CXCR2 (agonist; GuideToPharmacology) -> [125I]CXCL7 (HUMAN)
CXCR2 (agonist; GuideToPharmacology) -> CXCL1
CXCR2 (agonist; GuideToPharmacology) -> [125I]CXCL5 (HUMAN)
CXCR2 (agonist; GuideToPharmacology) -> CXCL5
CXCR2 (agonist; GuideToPharmacology) -> [125I]CXCL1 (HUMAN)
CXCR2 (agonist; GuideToPharmacology) -> CXCL3
CXCR2 (agonist; GuideToPharmacology) -> HIV-1 MATRIX PROTEIN P17
CXCR2 (agonist; GuideToPharmacology); CXCR1 (agonist; GuideToPharmacology) -> VCXCL1
CXCR2 (agonist; GuideToPharmacology); CXCR1 (agonist; GuideToPharmacology) -> CXCL6
CXCR2 (agonist; GuideToPharmacology); CXCR1 (agonist; GuideToPharmacology) -> CXCL8
CXCR2 (inhibitor; ChEMBL, GuideToPharmacology, TTD) -> ELUBRIXIN
CXCR2 (inhibitor; ChEMBL, GuideToPharmacology, TTD) -> DANIRIXIN
CXCR2 (inhibitor; GuideToPharmacology) -> SB 225002
CXCR2 (inhibitor; GuideToPharmacology) -> NSC 157449
CXCR2 (inhibitor; GuideToPharmacology) -> SX-517
CXCR2 (inhibitor; GuideToPharmacology); CXCR1 (inhibitor; GuideToPharmacology) -> AZD5069
CXCR3 (agonist; GuideToPharmacology) -> [125I]CXCL11 (HUMAN)
CXCR3 (agonist; GuideToPharmacology) -> [125I]CXCL10 (HUMAN)
CXCR3 (agonist; GuideToPharmacology); CCR3 (inhibitor; GuideToPharmacology) -> CXCL10
